# Scotoma

Organism: Homo sapiens
Source: Harmonizome dataset CTD Gene-Disease Associations
Set type: disease
Association: gene-disease associations by manual literature curation
Measurement: association by literature curation

Genes (7):
CASP3, BAX, IL6, CCL2, RELA, ABCC1, CAT

Link: http://ctdbase.org/detail.go?type=disease&acc=MESH:D012607
